Gene set: WFIKKN2
Species: Homo sapiens
Database: Harmonizome dataset Pathway Commons Protein-Protein Interactions
Description: WAP, follistatin/kazal, immunoglobulin, kunitz and netrin domain containing 2. The WFIKKN1 protein contains a WAP domain, follistatin domain, immunoglobulin domain, two tandem Kunitz domains, and an NTR domain. This gene encodes a WFIKKN1-related protein which has the same domain organization as the WFIKKN1 protein. The WAP-type, follistatin type, Kunitz-type, and NTR-type protease inhibitory domains may control the action of multiple types of proteases. [provided by RefSeq, Jul 2008] (NCBI Entrez Gene Database, 124857)
Link: http://www.ncbi.nlm.nih.gov/gene/124857
Set type: interacting protein
Association: protein-protein associations from low-throughput or high-throughput protein-protein interaction data
Measurement: association by data aggregation

Genes (7):
BMP2, BMP3, BMP4, BMP8B, GDF11, MSTN, TGFB1
